Organism: Mus musculus
Source: MSigDB 2026.2.Mm, Mammalian Phenotype Ontology

Members (32):
- Arid5b (AT-rich interaction domain 5B)
- Ash1l (ASH1 like histone lysine methyltransferase)
- Bmp7 (bone morphogenetic protein 7)
- Chuk (conserved helix-loop-helix ubiquitous kinase)
- Csrnp1 (cysteine-serine-rich nuclear protein 1)
- Dppa4 (developmental pluripotency associated 4)
- En1 (engrailed 1)
- Fstl1 (follistatin-like 1)
- Gpc3 (glypican 3)
- Hoxa10 (homeobox A10)
- Hoxa5 (homeobox A5)
- Hoxc9 (homeobox C9)
- Hoxd3 (homeobox D3)
- Hoxd8 (homeobox D8)
- Impa1 (inositol (myo)-1(or 4)-monophosphatase 1)
- Intu (inturned planar cell polarity protein)
- Map3k4 (mitogen-activated protein kinase kinase kinase 4)
- Mllt3 (myeloid/lymphoid or mixed-lineage leukemia; translocated to, 3)
- Phc2 (polyhomeotic 2)
- Ptch1 (patched 1)
- Rpl38 (ribosomal protein L38)
- Rps7 (ribosomal protein S7)
- Schip1 (schwannomin interacting protein 1)
- Sema3a (sema domain, immunoglobulin domain (Ig), short basic domain, secreted, (semaphorin) 3A)
- Sgpl1 (sphingosine phosphate lyase 1)
- Smarcad1 (SNF2 related chromatin remodeling ATPase with DExD box 1)
- Sox11 (SRY (sex determining region Y)-box 11)
- Ssbp3 (single-stranded DNA binding protein 3)
- Tiparp (TCDD-inducible poly(ADP-ribose) polymerase)
- Traf4 (TNF receptor associated factor 4)
- Zfand5 (zinc finger, AN1-type domain 5)
- Zfp950 (zinc finger protein 950)

Gene set: MP_ASYMMETRIC_STERNOCOSTAL_JOINTS
loss of bilateral symmetry in rib attachments to the sternum
Exact source: MP:0008146
